Gene list: AGC-kinase, C-terminal
Species: Homo sapiens
Database: Harmonizome dataset InterPro Predicted Protein Domain Annotations
Link: https://www.ebi.ac.uk/interpro/entry/IPR000961
Set type: protein domain
Association: protein-protein domain associations by sequence similarity to domain signatures
Measurement: association by computational motif search

Genes (55):
GRK5, MAST4, RPS6KA4, STK38, GRK1, MASTL, PRKACG, MAST2, GRK4, PRKG1, RPS6KA3, PRKCG, ROCK2, RPS6KA5, GRK3, ROCK1, STK38L, PRKCI, AKT3, PRKCE, GRK6, CDC42BPG, PRKACA, GRK2, GRK7,
PRKCZ, RPS6KA6, PKN2, RPS6KB1, LATS2, DMPK, LATS1, PRKCD, PRKCB, PRKG2, RPS6KA2, PKN3, RPS6KB2, PRKCQ, PKN1, RPS6KA1, PRKX, CDC42BPA, PRKCA, AKT1, C8orf44-SGK3, MAST3, MAST1, SGK1, SGK2,
CIT, AKT2, PRKACB, CDC42BPB, PRKCH
